Pad17 neuroblast
Drosophila melanogaster, Alliance of Genome Resources curated wild-type expression

Neuroblast 17 of the dorsal anterior protocerebrum.

Identifier: FBbt:00005858
Parent terms: is a dorsal anterior protocerebral neuroblast

Genes expressed here (1):
- tll (tailless): (embryonic stage 10, in situ reporter) PMID:12835380; (embryonic stage 11, in situ reporter) PMID:12835380; 1 more
